Organism: Homo sapiens
Source: miEAA, MNDR precursor

microRNAs (548):
hsa-let-7a-1 hsa-let-7a-2 hsa-let-7a-3 hsa-let-7b hsa-let-7c hsa-let-7d hsa-let-7e hsa-let-7f-1 hsa-let-7f-2 hsa-let-7g hsa-let-7i hsa-mir-1-1 hsa-mir-1-2 hsa-mir-100 hsa-mir-101-1 hsa-mir-101-2 hsa-mir-103a-1 hsa-mir-103a-2 hsa-mir-103b-1 hsa-mir-103b-2 hsa-mir-105-1 hsa-mir-105-2 hsa-mir-106a hsa-mir-106b hsa-mir-107
hsa-mir-10a hsa-mir-10b hsa-mir-1179 hsa-mir-1180 hsa-mir-1181 hsa-mir-1183 hsa-mir-1184-1 hsa-mir-1202 hsa-mir-1207 hsa-mir-122 hsa-mir-1224 hsa-mir-1227 hsa-mir-1228 hsa-mir-1229 hsa-mir-1231 hsa-mir-1233-1 hsa-mir-1233-2 hsa-mir-1234 hsa-mir-1236 hsa-mir-124-1 hsa-mir-124-2 hsa-mir-124-3 hsa-mir-1245a hsa-mir-1245b hsa-mir-1246
hsa-mir-1247 hsa-mir-1249 hsa-mir-1256 hsa-mir-1258 hsa-mir-125a hsa-mir-125b-1 hsa-mir-125b-2 hsa-mir-126 hsa-mir-1260a hsa-mir-1266 hsa-mir-127 hsa-mir-1271 hsa-mir-1273c hsa-mir-1275 hsa-mir-128-1 hsa-mir-128-2 hsa-mir-1285-1 hsa-mir-1285-2 hsa-mir-1286 hsa-mir-1287 hsa-mir-129-1 hsa-mir-129-2 hsa-mir-1290 hsa-mir-1293 hsa-mir-1296
hsa-mir-1297 hsa-mir-1299 hsa-mir-1301 hsa-mir-1302-1 hsa-mir-1302-2 hsa-mir-1302-3 hsa-mir-1302-4 hsa-mir-1302-5 hsa-mir-1302-6 hsa-mir-1302-7 hsa-mir-1302-8 hsa-mir-1303 hsa-mir-1305 hsa-mir-130a hsa-mir-130b hsa-mir-132 hsa-mir-1322 hsa-mir-1323 hsa-mir-133a-1 hsa-mir-133a-2 hsa-mir-133b hsa-mir-134 hsa-mir-135a-1 hsa-mir-135a-2 hsa-mir-135b
hsa-mir-136 hsa-mir-138-1 hsa-mir-138-2 hsa-mir-139 hsa-mir-140 hsa-mir-141 hsa-mir-142 hsa-mir-143 hsa-mir-144 hsa-mir-145 hsa-mir-1469 hsa-mir-146a hsa-mir-146b hsa-mir-1471 hsa-mir-147a hsa-mir-147b hsa-mir-148a hsa-mir-148b hsa-mir-149 hsa-mir-150 hsa-mir-151a hsa-mir-151b hsa-mir-152 hsa-mir-153-1 hsa-mir-153-2
hsa-mir-154 hsa-mir-155 hsa-mir-15a hsa-mir-15b hsa-mir-16-1 hsa-mir-16-2 hsa-mir-17 hsa-mir-181a-1 hsa-mir-181a-2 hsa-mir-181b-1 hsa-mir-181b-2 hsa-mir-181c hsa-mir-181d hsa-mir-182 hsa-mir-1827 hsa-mir-183 hsa-mir-185 hsa-mir-186 hsa-mir-187 hsa-mir-188 hsa-mir-18a hsa-mir-18b hsa-mir-1909 hsa-mir-190a hsa-mir-190b
hsa-mir-191 hsa-mir-1915 hsa-mir-192 hsa-mir-193a hsa-mir-193b hsa-mir-194-1 hsa-mir-194-2 hsa-mir-195 hsa-mir-196a-1 hsa-mir-196b hsa-mir-197 hsa-mir-1972-1 hsa-mir-198 hsa-mir-199a-1 hsa-mir-199a-2 hsa-mir-199b hsa-mir-19a hsa-mir-19b-1 hsa-mir-19b-2 hsa-mir-200a hsa-mir-200b hsa-mir-200c hsa-mir-202 hsa-mir-203a hsa-mir-204
hsa-mir-205 hsa-mir-208a hsa-mir-208b hsa-mir-20a hsa-mir-20b hsa-mir-21 hsa-mir-210 hsa-mir-211 hsa-mir-2110 hsa-mir-212 hsa-mir-214 hsa-mir-215 hsa-mir-216a hsa-mir-216b hsa-mir-217 hsa-mir-218-1 hsa-mir-218-2 hsa-mir-22 hsa-mir-221 hsa-mir-222 hsa-mir-223 hsa-mir-224 hsa-mir-2355 hsa-mir-23a hsa-mir-23b
hsa-mir-24-1 hsa-mir-24-2 hsa-mir-25 hsa-mir-26a-1 hsa-mir-26a-2 hsa-mir-26b hsa-mir-27a hsa-mir-27b hsa-mir-28 hsa-mir-2861 hsa-mir-296 hsa-mir-297 hsa-mir-298 hsa-mir-299 hsa-mir-29a hsa-mir-29b-1 hsa-mir-29b-2 hsa-mir-29c hsa-mir-300 hsa-mir-301a hsa-mir-301b hsa-mir-302a hsa-mir-302b hsa-mir-302c hsa-mir-302d
hsa-mir-302e hsa-mir-302f hsa-mir-30a hsa-mir-30b hsa-mir-30c-1 hsa-mir-30c-2 hsa-mir-30d hsa-mir-30e hsa-mir-31 hsa-mir-3130-1 hsa-mir-3130-2 hsa-mir-3148 hsa-mir-3151 hsa-mir-3163 hsa-mir-3179-1 hsa-mir-3179-2 hsa-mir-3179-3 hsa-mir-3186 hsa-mir-3196 hsa-mir-32 hsa-mir-320a hsa-mir-320b-1 hsa-mir-320b-2 hsa-mir-320c-1 hsa-mir-320c-2
hsa-mir-320d-1 hsa-mir-320d-2 hsa-mir-320e hsa-mir-323a hsa-mir-323b hsa-mir-324 hsa-mir-325 hsa-mir-326 hsa-mir-328 hsa-mir-329-1 hsa-mir-329-2 hsa-mir-330 hsa-mir-331 hsa-mir-335 hsa-mir-337 hsa-mir-338 hsa-mir-339 hsa-mir-33a hsa-mir-33b hsa-mir-340 hsa-mir-342 hsa-mir-345 hsa-mir-346 hsa-mir-34a hsa-mir-34b
hsa-mir-34c hsa-mir-361 hsa-mir-362 hsa-mir-363 hsa-mir-365a hsa-mir-365b hsa-mir-367 hsa-mir-369 hsa-mir-370 hsa-mir-371a hsa-mir-372 hsa-mir-373 hsa-mir-374a hsa-mir-374b hsa-mir-375 hsa-mir-376a-1 hsa-mir-376a-2 hsa-mir-376b hsa-mir-376c hsa-mir-377 hsa-mir-378a hsa-mir-378b hsa-mir-378c hsa-mir-378d-1 hsa-mir-378d-2
hsa-mir-378e hsa-mir-378f hsa-mir-378g hsa-mir-378h hsa-mir-378i hsa-mir-379 hsa-mir-381 hsa-mir-382 hsa-mir-383 hsa-mir-384 hsa-mir-3940 hsa-mir-409 hsa-mir-410 hsa-mir-411 hsa-mir-421 hsa-mir-422a hsa-mir-423 hsa-mir-424 hsa-mir-425 hsa-mir-4257 hsa-mir-429 hsa-mir-4306 hsa-mir-431 hsa-mir-432 hsa-mir-433
hsa-mir-448 hsa-mir-449a hsa-mir-449b hsa-mir-449c hsa-mir-450a-1 hsa-mir-450a-2 hsa-mir-450b hsa-mir-451a hsa-mir-451b hsa-mir-452 hsa-mir-454 hsa-mir-455 hsa-mir-483 hsa-mir-484 hsa-mir-485 hsa-mir-486-1 hsa-mir-487a hsa-mir-487b hsa-mir-488 hsa-mir-489 hsa-mir-490 hsa-mir-491 hsa-mir-492 hsa-mir-493 hsa-mir-494
hsa-mir-495 hsa-mir-497 hsa-mir-498 hsa-mir-499a hsa-mir-499b hsa-mir-500a hsa-mir-500b hsa-mir-501 hsa-mir-502 hsa-mir-503 hsa-mir-504 hsa-mir-505 hsa-mir-506 hsa-mir-507 hsa-mir-508 hsa-mir-509-1 hsa-mir-509-2 hsa-mir-509-3 hsa-mir-510 hsa-mir-511 hsa-mir-512-1 hsa-mir-512-2 hsa-mir-513a-1 hsa-mir-513a-2 hsa-mir-513b
hsa-mir-513c hsa-mir-514a-1 hsa-mir-514a-2 hsa-mir-514a-3 hsa-mir-515-1 hsa-mir-515-2 hsa-mir-516a-1 hsa-mir-516a-2 hsa-mir-516b-1 hsa-mir-516b-2 hsa-mir-517a hsa-mir-517c hsa-mir-518a-1 hsa-mir-518a-2 hsa-mir-518b hsa-mir-518c hsa-mir-518e hsa-mir-518f hsa-mir-519a-1 hsa-mir-519a-2 hsa-mir-519b hsa-mir-519c hsa-mir-519d hsa-mir-519e hsa-mir-520a
hsa-mir-520b hsa-mir-520c hsa-mir-520d hsa-mir-520e hsa-mir-520f hsa-mir-520g hsa-mir-520h hsa-mir-521-1 hsa-mir-521-2 hsa-mir-522 hsa-mir-523 hsa-mir-524 hsa-mir-525 hsa-mir-526a-1 hsa-mir-526a-2 hsa-mir-526b hsa-mir-527 hsa-mir-532 hsa-mir-539 hsa-mir-542 hsa-mir-544a hsa-mir-544b hsa-mir-545 hsa-mir-548a-1 hsa-mir-548a-2
hsa-mir-548a-3 hsa-mir-548b hsa-mir-548c hsa-mir-548d-1 hsa-mir-548d-2 hsa-mir-550a-1 hsa-mir-550a-2 hsa-mir-550a-3 hsa-mir-550b-1 hsa-mir-550b-2 hsa-mir-551a hsa-mir-552 hsa-mir-557 hsa-mir-561 hsa-mir-564 hsa-mir-567 hsa-mir-569 hsa-mir-570 hsa-mir-571 hsa-mir-572 hsa-mir-574 hsa-mir-575 hsa-mir-577 hsa-mir-582 hsa-mir-583
hsa-mir-584 hsa-mir-589 hsa-mir-590 hsa-mir-591 hsa-mir-592 hsa-mir-593 hsa-mir-595 hsa-mir-596 hsa-mir-598 hsa-mir-599 hsa-mir-600 hsa-mir-601 hsa-mir-602 hsa-mir-603 hsa-mir-605 hsa-mir-608 hsa-mir-610 hsa-mir-611 hsa-mir-612 hsa-mir-614 hsa-mir-615 hsa-mir-616 hsa-mir-617 hsa-mir-619 hsa-mir-621
hsa-mir-622 hsa-mir-624 hsa-mir-625 hsa-mir-627 hsa-mir-628 hsa-mir-629 hsa-mir-630 hsa-mir-632 hsa-mir-633 hsa-mir-635 hsa-mir-636 hsa-mir-637 hsa-mir-638 hsa-mir-640 hsa-mir-641 hsa-mir-642a hsa-mir-642b hsa-mir-646 hsa-mir-647 hsa-mir-648 hsa-mir-650 hsa-mir-652 hsa-mir-654 hsa-mir-655 hsa-mir-657
hsa-mir-658 hsa-mir-659 hsa-mir-660 hsa-mir-661 hsa-mir-662 hsa-mir-663a hsa-mir-663b hsa-mir-664a hsa-mir-668 hsa-mir-671 hsa-mir-675 hsa-mir-7-1 hsa-mir-7-2 hsa-mir-7-3 hsa-mir-708 hsa-mir-711 hsa-mir-718 hsa-mir-744 hsa-mir-758 hsa-mir-760 hsa-mir-765 hsa-mir-766 hsa-mir-767 hsa-mir-769 hsa-mir-873
hsa-mir-874 hsa-mir-885 hsa-mir-9-1 hsa-mir-9-2 hsa-mir-9-3 hsa-mir-922 hsa-mir-92a-1 hsa-mir-92a-2 hsa-mir-92b hsa-mir-93 hsa-mir-933 hsa-mir-935 hsa-mir-938 hsa-mir-941-1 hsa-mir-941-3 hsa-mir-941-4 hsa-mir-942 hsa-mir-944 hsa-mir-95 hsa-mir-96 hsa-mir-98 hsa-mir-99a hsa-mir-99b

microRNA set: Keloid
